Organism: Mus musculus
Source: Rat Genome Database disease ontology annotations
Evidence codes: IAGP association of genotype and phenotype; ISO sequence orthology

Genes annotated directly (30):
- Abcc6 (ATP-binding cassette, sub-family C member 6): ISO from ClinVar PMID:10811882
- Adamts2 (ADAM metallopeptidase with thrombospondin type 1 motif 2): ISO from ClinVar PMID:28492532
- Atm (ataxia telangiectasia mutated): ISO from ClinVar PMID:17344846
- Atp7a (ATPase, copper transporting, alpha polypeptide): susceptibility, ISO PMID:10739752
- Atrx (ATRX, chromatin remodeler): ISO from ClinVar PMID:10995512
- Brca2 (breast cancer 2, early onset): ISO from ClinVar PMID:25741868
- Chrnb2 (cholinergic receptor nicotinic beta 2 subunit): ISO from ClinVar PMID:26467025
- Col5a1 (collagen, type V, alpha 1): ISO from ClinVar PMID:22696272
- Col5a2 (collagen, type V, alpha 2): ISO from ClinVar PMID:25741868
- Efemp2 (epidermal growth factor-containing fibulin-like extracellular matrix protein 2): IAGP from MouseDO; ISO from ClinVar PMID:25741868
- Eln (elastin): ISO from CTD PMID:12189163; ISO PMID:15381555; ISO PMID:15955094; 3 more
- Etfdh (electron transferring flavoprotein, dehydrogenase): ISO from ClinVar PMID:16510302
- Fat4 (FAT atypical cadherin 4): ISO from ClinVar PMID:25741868
- Fbln5 (fibulin 5): IAGP from MouseDO; ISO PMID:12189163; ISO from ClinVar PMID:16374472
- Fbn1 (fibrillin 1): ISO from ClinVar PMID:21594993
- Foxred1 (FAD-dependent oxidoreductase domain containing 1): ISO from ClinVar PMID:22200994
- Ggcx (gamma-glutamyl carboxylase): ISO from ClinVar PMID:25741868
- Gorab (golgin, RAB6-interacting): ISO from ClinVar PMID:18997784
- Ltbp1 (latent transforming growth factor beta binding protein 1): ISO from ClinVar PMID:25741868
- Ltbp4 (latent transforming growth factor beta binding protein 4): IAGP from MouseDO; ISO from ClinVar PMID:25741868
- Mitf (melanogenesis associated transcription factor): ISO from ClinVar PMID:25741868
- Mvk (mevalonate kinase): ISO from ClinVar PMID:10369261
- Myh11 (myosin, heavy polypeptide 11, smooth muscle): ISO from ClinVar PMID:25741868
- Phip (pleckstrin homology domain interacting protein): ISO from ClinVar PMID:25741868
- Pycr1 (pyrroline-5-carboxylate reductase 1): ISO from ClinVar PMID:16233902; ISO from CTD PMID:19648921
- Scn4a (sodium channel, voltage-gated, type IV, alpha): ISO from ClinVar PMID:1310898
- Slc39a13 (solute carrier family 39 (metal ion transporter), member 13): ISO from ClinVar PMID:25741868
- Slc6a1 (solute carrier family 6 (neurotransmitter transporter, GABA), member 1): ISO from ClinVar PMID:28492532
- Tlk2 (tousled-like kinase 2 (Arabidopsis)): ISO from ClinVar PMID:28492532
- Wdr44 (WD repeat domain 44): ISO from ClinVar PMID:25741868

Genes annotated directly: ISO from ClinVar (8):
Aloxe3 Ash1l Atp6v0a2 Ddx3x Hnrnpu mt-Nd4 Nsd1 Zfp865

Further genes annotated to more specific terms (8):
- Atp6v1a (ATPase, H+ transporting, lysosomal V1 subunit A)
- Efemp1 (epidermal growth factor-containing fibulin-like extracellular matrix protein 1)
- Mapre2 (microtubule-associated protein, RP/EB family, member 2)
- Gbe1 (1,4-alpha-glucan branching enzyme 1)
- Atp6v1e1 (ATPase, H+ transporting, lysosomal V1 subunit E1)
- Rin2 (Ras and Rab interactor 2)
- Tubb5 (tubulin, beta 5 class I)
- Aldh18a1 (aldehyde dehydrogenase 18 family, member A1)

Disease: cutis laxa
A skin disease characterized by loose, hanging, wrinkled skin lacking in elasticity.
Identifier: DOID:3144
Synonyms: dermatolysis; dermatomegaly; loose skin
Parent terms: is a connective tissue disease; is a Genetic Skin Diseases
Child terms with annotated genes: autosomal dominant cutis laxa (3); occipital horn syndrome (1); wrinkly skin syndrome (1); multiple benign circumferential skin creases on limbs (2); Macrocephaly, Alopecia, Cutis Laxa, and Scoliosis (1); Autosomal Recessive Cutis Laxa (11)
